negative regulation of cold-induced thermogenesis
Homo sapiens, miEAA, miRPathDB GO Biological process mature

microRNAs (2):
hsa-miR-1178-5p hsa-miR-196b-5p
